# TG(22:0/22:2(13Z,16Z)/20:5(5Z,8Z,11Z,14Z,17Z))

Organism: Homo sapiens
Source: Harmonizome dataset HMDB Metabolites of Enzymes
Set type: metabolite
Association: protein-metabolite associations by manual literature curation
Measurement: association by literature curation

Genes (34):
- APOA1 (apolipoprotein A1)
- APOA4 (apolipoprotein A4)
- APOA5 (apolipoprotein A5)
- APOB (apolipoprotein B)
- APOC3 (apolipoprotein C3)
- APOE (apolipoprotein E)
- CD36 (CD36 molecule (CD36 blood group))
- CEL (carboxyl ester lipase)
- CES1 (carboxylesterase 1)
- CETP (cholesteryl ester transfer protein)
- CPT1A (carnitine palmitoyltransferase 1A)
- CPT1B (carnitine palmitoyltransferase 1B)
- CPT2 (carnitine palmitoyltransferase 2)
- DGAT1 (diacylglycerol O-acyltransferase 1)
- DGAT2 (diacylglycerol O-acyltransferase 2)
- LIPA (lipase A, lysosomal acid type)
- LIPC (lipase C, hepatic type)
- LIPE (lipase E, hormone sensitive type)
- LIPF (lipase F, gastric type)
- LIPG (lipase G, endothelial type)
- LPL (lipoprotein lipase)
- MGLL (monoglyceride lipase)
- MOGAT1 (monoacylglycerol O-acyltransferase 1)
- MOGAT2 (monoacylglycerol O-acyltransferase 2)
- MOGAT3 (monoacylglycerol O-acyltransferase 3)
- MTTP (microsomal triglyceride transfer protein)
- P4HB (prolyl 4-hydroxylase subunit beta)
- PLB1 (phospholipase B1)
- PNLIP (pancreatic lipase)
- PNLIPRP1 (pancreatic lipase related protein 1)
- PNLIPRP2 (pancreatic lipase related protein 2 (gene/pseudogene))
- PNPLA3 (patatin like domain 3, 1-acylglycerol-3-phosphate O-acyltransferase)
- PNPLA4 (patatin like domain 4, phospholipase and triacylglycerol lipase)
- SLC27A1 (solute carrier family 27 member 1)

Link: http://www.hmdb.ca/metabolites/HMDB46777
